Organism: Bos taurus
Source: Gene Ontology annotations
Aspect: molecular function
Evidence codes: IEA electronic annotation

Genes annotated directly (1):
- PWP1 (PWP1 homolog, endonuclein): enables, IEA

GO term: histone H4K20me3 reader activity
A histone reader that recognizes a histone H4 trimethylated at lysine 20.
Identifier: GO:1990889
Parent terms: is a histone H4 reader activity
